# vesicle fusion

Organism: Homo sapiens
Source: Gene Ontology annotations
Aspect: biological process
Evidence codes: IBA biological aspect of ancestor; IDA direct assay; IEA electronic annotation; IMP mutant phenotype; IPI physical interaction; NAS non-traceable author statement

Fusion of the membrane of a transport vesicle with its target membrane.

Genes annotated directly (17):
- SNAP23 (synaptosome associated protein 23): involved in, IDA (part of cytotoxic T cell degranulation) PMID:28265073; IEA
- VAMP2 (vesicle associated membrane protein 2): involved in, IDA PMID:20798282; IMP PMID:30929742; IBA
- STX6 (syntaxin 6): involved in, IPI with EEA1 PMID:10506127; IBA
- SNAP29 (synaptosome associated protein 29): involved in, NAS PMID:25686604; NAS PMID:38340317
- STX1A (syntaxin 1A): involved in, IDA PMID:20798282; IBA
- YKT6 (YKT6 vesicular SNARE protein): involved in, NAS PMID:38340317
- VAMP7 (vesicle associated membrane protein 7): involved in, IDA PMID:10888671; NAS PMID:25686604; IEA
- EEA1 (early endosome antigen 1): involved in, IMP PMID:9697774
- STX11 (syntaxin 11): involved in, IDA (part of cytotoxic T cell degranulation) PMID:28265073; IEA
- SNAP25 (synaptosome associated protein 25): involved in, IDA PMID:20798282; IEA
- CAV2 (caveolin 2): involved in, IDA PMID:12743374
- SEC22B (SEC22 homolog B, vesicle trafficking protein): involved in, NAS PMID:25686604
- SYT1 (synaptotagmin 1): involved in, IEA
- SNAP47 (synaptosome associated protein 47): involved in, NAS PMID:25686604
- VAMP8 (vesicle associated membrane protein 8): involved in, NAS PMID:25686604; IDA (part of cytotoxic T cell degranulation) PMID:28265073; IBA; IEA
- STX17 (syntaxin 17): involved in, NAS PMID:25686604; NAS PMID:38340317; IBA
- STX4 (syntaxin 4): involved in, NAS PMID:25686604; IBA

Genes annotated directly: involved in, IBA (15):
GOSR2, SYT11, STX12, STX8, SYT4, STX7, VAMP3, SYT7, TSNARE1, STX5, VAMP1, STX3, GOSR1, STX10, STX16

Complexes and other annotated entities (7):
- SNARE complex STX17-SNAP29-VAMP7: involved in, NAS PMID:25686604
- SNARE complex STX17-SNAP29-VAMP8: involved in, NAS PMID:25686604
- SNARE complex STX17-SNAP47-VAMP7: involved in, NAS PMID:25686604
- SNARE complex STX17-SNAP47-VAMP8: involved in, NAS PMID:25686604
- SNARE complex STX1A-SNAP25-VAMP2: involved in, IDA PMID:20798282
- SNARE complex STX4-SNAP29-SEC22b: involved in, NAS PMID:25686604
- SNARE priming complex STX17-SNAP29-YKT6: involved in, NAS PMID:38340317

Further genes annotated to more specific terms (71):
- TGFBRAP1 (transforming growth factor beta receptor associated protein 1)
- PIKFYVE (phosphoinositide kinase, FYVE-type zinc finger containing)
- CHMP4C (charged multivesicular body protein 4C)
- C9orf72 (C9orf72-SMCR8 complex subunit)
- CHMP4B (charged multivesicular body protein 4B)
- YIPF7 (Yip1 domain family member 7)
- CHMP2B (charged multivesicular body protein 2B)
- SOX30 (SRY-box transcription factor 30)
- ATP13A2 (ATPase cation transporting 13A2)
- STX2 (syntaxin 2)
- CHMP1A (charged multivesicular body protein 1A)
- RAB20 (RAB20, member RAS oncogene family)
- CHMP3 (charged multivesicular body protein 3)
- SAMD9 (sterile alpha motif domain containing 9)
- VAMP4 (vesicle associated membrane protein 4)
- VPS39 (VPS39 subunit of HOPS complex)
- TMEM175 (transmembrane protein 175)
- VPS8 (VPS8 subunit of CORVET complex)
- CHMP6 (charged multivesicular body protein 6)
- CHMP2A (charged multivesicular body protein 2A)
- RUFY1 (RUN and FYVE domain containing 1)
- MYH9 (myosin heavy chain 9)
- ANKFY1 (ankyrin repeat and FYVE domain containing 1)
- RUBCNL (rubicon like autophagy enhancer)
- VPS18 (VPS18 core subunit of CORVET and HOPS complexes)
- VTI1B (vesicle transport through interaction with t-SNAREs 1B)
- CLN3 (CLN3 lysosomal/endosomal transmembrane protein, battenin)
- USO1 (USO1 vesicle transport factor)
- RUFY4 (RUN and FYVE domain containing 4)
- VTI1A (vesicle transport through interaction with t-SNAREs 1A)
- STXBP6 (syntaxin binding protein 6)
- RAB4B (RAB4B, member RAS oncogene family)
- PLA2G5 (phospholipase A2 group V)
- VPS11 (VPS11 core subunit of CORVET and HOPS complexes)
- PLEKHM1 (pleckstrin homology and RUN domain containing M1)
- VPS4A (vacuolar protein sorting 4 homolog A)
- PRRT2 (proline rich transmembrane protein 2)
- CHMP1B (charged multivesicular body protein 1B)
- STX1B (syntaxin 1B)
- RAB8A (RAB8A, member RAS oncogene family)
- STXBP1 (syntaxin binding protein 1)
- RAB39A (RAB39A, member RAS oncogene family)
- TOM1 (target of myb1 membrane trafficking protein)
- NSF (N-ethylmaleimide sensitive factor, vesicle fusing ATPase)
- PIP4K2A (phosphatidylinositol-5-phosphate 4-kinase type 2 alpha)
- SNCA (synuclein alpha)
- VPS41 (VPS41 subunit of HOPS complex)
- EPG5 (ectopic P-granules 5 autophagy tethering factor)
- TLK1 (tousled like kinase 1)
- NKD2 (NKD inhibitor of Wnt signaling pathway 2)
- RAB34 (RAB34, member RAS oncogene family)
- VIPAS39 (VPS33B interacting protein, apical-basolateral polarity regulator, spe-39 homolog)
- STXBP2 (syntaxin binding protein 2)
- RAB2A (RAB2A, member RAS oncogene family)
- RAB7A (RAB7A, member RAS oncogene family)
- MYH10 (myosin heavy chain 10)
- RAB7B (RAB7B, member RAS oncogene family)
- VPS16 (VPS16 core subunit of CORVET and HOPS complexes)
- STX19 (syntaxin 19)
- VPS33B (VPS33B late endosome and lysosome associated)
- YIPF4 (Yip1 domain family member 4)
- RAB14 (RAB14, member RAS oncogene family)
- PIP4K2B (phosphatidylinositol-5-phosphate 4-kinase type 2 beta)
- CHMP7 (charged multivesicular body protein 7)
- CHMP4A (charged multivesicular body protein 4A)
- ARL8B (ARF like GTPase 8B)
- BET1 (Bet1 golgi vesicular membrane trafficking protein)
- CHMP5 (charged multivesicular body protein 5)
- VPS33A (VPS33A core subunit of CORVET and HOPS complexes)
- CLTRN (collectrin, amino acid transport regulator)
- YIPF5 (Yip1 domain family member 5)

Identifier: GO:0006906
Parent terms: is a vesicle organization; is a organelle membrane fusion; part of vesicle-mediated transport
Child terms with annotated genes: endosomal vesicle fusion (15); SNARE complex assembly (13); Golgi vesicle fusion to target membrane (2); vesicle fusion with Golgi apparatus (8); vesicle fusion with vacuole (11); multivesicular body-lysosome fusion (12); autophagosome-lysosome fusion (20); autophagosome-endosome fusion (1); phagosome-lysosome fusion (13); vesicle fusion to plasma membrane (14); proacrosomal vesicle fusion (1); secretory granule-lysosome fusion (1)
